# transient myeloproliferative syndrome

Organism: Saccharomyces cerevisiae S288C
Source: Alliance of Genome Resources disease annotations
Evidence codes: IEA electronic annotation

A myeloproliferative neoplasm characterized by leukocytosis in newborns with Down syndrome.

Associated genes (2):
- GAT1 (Gat1p): implicated via orthology, IEA based on GATA1 (Hsa)
- GZF3 (Gzf3p): implicated via orthology, IEA based on GATA1 (Hsa)

Identifier: DOID:0060888
Synonyms: MST; TAM; transient abnormal myelopoiesis; transient leukemia; transient leukemia of Down syndrome; transient myeloproliferative disease
Parent terms: is a Down syndrome; is a myeloproliferative neoplasm; is a Leukemoid Reaction
